Organism: Homo sapiens
Source: Harmonizome dataset GO Biological Process Annotations 2023
Set type: biological process
Association: gene-biological process associations from curated gene annotations
Measurement: association by literature curation

Genes (767):
DDAH1, IRF1, TSLP, PTN, SMAD3, LMNA, BMPR1A, AGO3, FGF4, ENPP7, TBX3, PHIP, AQP11, JAK2, S100B, SFRP5, PDGFRB, WDR6, FGF1, EAPP, HDAC2, WT1, CAPNS1, IL9R, GAB2,
FUZ, CX3CL1, CXCL1, CCL23, BCL2, SFRP2, BRICD5, CLU, ZNF609, KDR, IL12RB2, STAT5A, ADAM10, PPP1R9B, NEURL1, ESM1, DERL2, RBBP4, TP53I11, TGFB3, H2AC6, ST18, TGFA, FN1, CTCF,
FABP7, NR4A3, CRLF1, ERBB3, ADORA3, FGF17, LAMC2, FKTN, CNBP, ASIC2, IL6, BRD9, INSM1, POU3F2, REST, ROMO1, SST, NOS3, CDCA7L, RB1CC1, MELTF, CYP27B1, CTBP1, KANK2, P3H3,
FOXM1, IL1B, GCNT2, SQLE, RPL17, CER1, TP53INP1, CDC123, IGFBP7, CD200, EMILIN1, NACC1, PKHD1, SFRP1, CDC6, SULT2B1, IL6R, SAV1, PF4, MYOCD, CIAO1, EGLN3, CRKL, DAB2IP, PDPN,
MVD, GATA3, STAT4, ALDH1A2, ITGAV, SGK1, MARCHF7, CXCL11, STAT1, TCFL5, GDF9, BIRC7, SCGB3A1, CD81, NRG1, SIRPG, AKR1B1, WNT1, EMP2, DRD2, BST1, BCL7C, UHRF1, CXCL10, CCND2,
TSHR, PDGFD, ANHX, NIBAN2, CDCA7, KRAS, SOD2, REG1B, CCPG1, IGFBP6, HES5, SIX4, RPS6, TP53, ACVRL1, FGFR3, ITGAX, TFAP2D, BCL7A, TSPYL5, PHB1, DLL1, IL7R, NUPR1, ADAMTS8,
PTK2B, WNT2, ELN, FTMT, TIPIN, SFRP4, ACE2, FABP3, PBRM1, ADGRB1, MYO16, STX3, GKN2, TMEM127, CEACAM6, LACRT, PINX1, BTC, MZB1, ALOX15B, KSR1, TESC, ACER2, IL21, SRPK2,
FGFR4, ZNF503, FSHB, KAT2B, RAPGEF2, TCF7L2, FES, ID2, AMH, SPDYA, AREG, SHH, ZBTB17, BCL7B, BCL6, PML, FOXO4, PTPN2, GID8, CXCL8, BICRA, CEP131, FGFR2, CLCF1, PKD2,
CDKN2D, TRAPPC14, UMOD, TSC2, EPOR, TFRC, CTNNB1, BMP4, RPS15A, CNTF, DPP4, FRZB, IL34, EGR4, AVPR2, ADGRG1, SSR1, BEX4, THPO, PDGFB, MEIS3P1, RFPL1, XIAP, BNIPL, GNAI2,
GPLD1, KITLG, DLG3, HAS2, PLG, RNF2, MAZ, BTG3, HMGA1, USP17L2, AXIN2, SIRT1, MAGI2, GHRH, CLEC7A, PDCD10, NPM1, TGFB1, DUX4L1, NKX2-5, VIP, SHANK2, SINHCAF, IRS2, UFL1,
PRMT1, SERPINB3, DIS3L2, CLDN19, PRKRA, BICRAL, APC, PPP3CA, MST1R, EIF2AK2, NCK2, JAG1, FASTKD4, WWTR1, ADAM17, CCN6, C1orf56, PDGFA, FGF5, NUAK1, JUND, CDKN2C, HSPA1B, RPS4X, TNFSF13,
IL4, RNF126, FTH1, LDOC1, IFITM1, MEIS2, S1PR3, TMIGD3, PTPN6, ATG13, POU1F1, TENT5B, FGF2, MINAR1, PAK1, JAG2, DNAJB2, MECP2, FLT4, BAMBI, MEIS3P2, PDGFC, GPNMB, NAP1L1, LIF,
NACC2, GTPBP4, PDS5B, MEAK7, CGRRF1, CEBPA, ATF5, HSPA1A, FGFR1, TRIM71, TTK, TSC1, DYNAP, HP1BP3, SLC35F6, TNFSF4, TFAP2B, ARHGEF2, JUN, GLMN, BTG1, MLXIPL, RNF139, CIB1, SLC25A33,
EPGN, TNS2, IL11RA, NOX4, PTEN, EPHA1, IRF6, PRL, IGFBP3, S100A11, FER, IL6ST, EEF1E1, NOX1, TGFB1I1, ADRA1D, THBS1, MDM4, FXN, EDN2, CHRNA7, CTF1, FGF18, NUDT6, PROX1,
IFNK, TFAP2E, TSC22D1, IER5, IL31RA, SCIN, CXCL5, LRP5, TIMP1, DLG5, NTRK2, CSF1, IL15, PTPRK, BMP6, ADARB1, HCLS1, PTK2, PRTN3, AKR1C2, GHRHR, CDK2, CGA, SGK2, TMEM250,
ASH2L, STAT6, KRT6A, CGREF1, KCNH1, CLEC11A, GPER1, ADRA2A, AKT2, SKI, TCIRG1, RAF1, CHERP, SOX4, TCL1A, TGFB2, CELF1, XBP1, SAPCD2, ING4, OSGIN1, FGF23, TFAP2A, SMAD6, GHRL,
RNF41, BMP2, IL2, PGF, NUPR2, CHRNA10, TRL-AAG2-1, FOSL1, CSNK2A3, GLI1, STAT3, ZBTB7C, XRCC5, ITGA1, SMARCA2, COX17, PDCD5, FGF19, TFAP4, MEN1, PIM2, CCDC88A, TSPAN31, HCK, SETD4,
CHP2, HNF4A, HBEGF, CADM4, GET1, CNOT7, ERBB2, OSMR, IFNLR1, AGT, SH2B3, EPCAM, CXCL9, RELA, RHOA, BTG2, ARID2, HDAC4, OSM, EID2, TNFRSF11A, SGK3, EREG, IL11, RHOG,
CCL3L1, AZGP1, VIPR1, KLF10, STAT5B, NCCRP1, FGF7, TIMELESS, ACTL6A, CRIPTO, ZNF777, FGF9, BIRC2, FBXO5, PTPRU, GDNF, NHERF1, PRAME, CAPN1, ACTB, SIX1, TBX1, EFNB2, CBFA2T3, ZFP36L1,
DELEC1, C8orf17, PRKDC, INCA1, FGF21, CSNK2B, HMGN5, PLA2G1B, RBFOX2, SERTAD1, UTP20, TIAM1, GKN3P, CDKN1B, IL7, BOK, GSDME, CNOT8, CEP43, ULK1, PLPP1, RAB25, FOLR2, DBF4B, INS,
EZH2, ZBTB49, CDC7, PPP2R5C, AMBN, KIF20B, PTHLH, CTBP2, PDGFRA, TRPM4, CUL3, E2F7, LYN, PRDX3, ATG101, MCTS1, ZNF703, POU3F3, TOB1, TGFBR2, HHEX, IFIT3, FGF8, RERG, SOX7,
HRAS, CCKBR, KMT2D, NPR3, PTPRJ, NTF3, CDK6, GKN1, FLT3LG, H2AC8, REG3G, DHRS2, DRC4, PIAS1, CALR, TSLIG3B, OPRM1, CCL14, REG1A, NF2, ATP8A2, PRC1, KDM4C, NME1, VEGFA,
HOXC10, TES, IL10, BTG4, GREM1, STAMBP, HILPDA, IGF1R, STX4, NGF, CDKN2A, CHRM1, TMIGD1, PFDN1, MYOG, SCX, AIF1, IFNG, RNF187, NTRK1, STAT2, THAP12, BMP5, IGF2, SLURP1,
CXCR2, DYNLL1, BMPR2, TSPO, P3H2, TFAP2C, DNAJA3, EGFR, RTKN2, TENM1, SMARCC1, ERBB4, ETS1, SPEG, RPS9, CSF1R, SOS1, NTRK3, HTR1A, SMARCD1, NOP2, PTGFR, LTK, TNFRSF8, CCDC117,
ADAMTS1, NOTCH1, GML, S1PR2, AVPR1A, REG3A, RBM5, CSF3, PTPN14, COL4A3, WNT3A, DDRGK1, SS18, EPO, MYO1C, EDN3, MEIS1, SMARCA4, IL9, IL3, TSLIG3A, CACUL1, PHF14, AMELX, STRN,
ALK, RPS6KA2, CSF2, WNT9A, BIRC6, ABI1, CDKN2B, CLMN, CDC25B, PLAAT4, FGF22, NAMPT, COPS8, CD33, WNK2, JUNB, CDKN3, FOXP3, FYRD1, TNXB, KLF11, TGFBR1, CRLF2, HMGB2, ZNF16,
TJP1, ZNF268, CTSH, OSR2, LGMN, IGF1, CCAR1, CDC73, RGCC, SOX9, TBC1D8, CLDN5, GAREM1, MATK, KLHL41, FGF6, TBX5, XRCC6, GRK5, SHCBP1, INHA, RUNX1, TMEM115, CD86, HES1,
EDN1, HGS, IFI35, LIMS1, CNOT6L, APP, S100A13, GNL3, AKR1C3, SHC1, FGFBP1, FUT3, ENG, IFNL1, FGF3, DHPS, EGF, CLDN3, F2R, MMRN2, LIFR, NKX2-6, PODN, BIRC5, CDK10,
MDM2, IL1A, AKT1, SIX3, ING5, P3H1, EMILIN2, CDK4, SMIM22, TOB2, WARS1, ECRG4, COL18A1, STK11, INSR, AVPR1B, TIAL1, PPM1D, MYC, TNFRSF9, HDAC1, VHL, ACER3, SMYD2, KIT,
FABP6, COPS9, YAP1, GLP2R, CR1, DLL4, RARG, SDCBP, RAB33B, DNAJA2, ACTL6B, HTR2B, CDH13, NANOGP8, RPRD1B, SLAMF1, FLT3, CD47, CYP1B1, SH3BP4, IRS1, CNOT6, RARA, VEGFD, EPHA4,
FGF20, DOT1L, CDKN1A, MAPK15, ITGB1BP1, NKX3-1, ING1, JUP, NUP62, SLC25A5, AGTR1, MAP2K1, KIF14, VEGFC, FGF16, INHBA, CSNK2A1

Gene set: regulation of cell population proliferation
Any process that modulates the frequency, rate or extent of cell proliferation. (Gene Ontology, GO_0042127)
Link: http://amigo.geneontology.org/amigo/term/GO_0042127
